Cell type: Endoderm cells, Kidney
Species: Homo sapiens
Database: singleCellBase
Papers: Generation of Human PSC-Derived Kidney Organoids with Patterned Nephron Segments and a De Novo Vascular Network
Tissue: Kidney

Markers, PMID 31303547 (2):
- GATA6 (GATA binding protein 6)
- AFP (alpha fetoprotein)
